HNF1A-AS1
Homo sapiens, Enrichr library lncHUB lncRNA Co-Expression

Set type: genes whose expression correlates most with the named gene across public RNA-seq samples
Resource: https://amp.pharm.mssm.edu/lnchub/

Genes (100):
TMEM176A, TNFRSF11A, RBM47, PDX1, EPS8L3, MCU, FZD5, AKR7A3, ARSL, CLDN18, GALM, LGR4, MISP, TTC38, MAP3K21, GIPC2, DNAJC22, CES2, PLS1, PIP5K1B, DOK4, TMEM45B, ANKRD40CL, HNF4G, SEPSECS,
CLRN3, POC1B-GALNT4, TMEM176B, ZFPM1, GALNT4, TRIM15, SCML1, HDHD3, NPC1L1, PGCKA1, IL22RA1, LLGL2, PDE8A, LRRC66, GPR35, C12orf43, CYP3A5, TSPAN8, CAPN15, FOXA3, CDHR5, TRIM10, TMEM63A, SGK2, BNIP5,
MUC3A, PLEKHA6, MYO7B, PPARA, ABCC3, HNF4A, CCL15, PTPRH, CAPN5, FUT2, FHIP1B, FOXA2, TCF7L2, MGAT4B, ANKS4B, SEC16B, FGFR4, CALML4, MOGAT3, MGAM2, GATA6, SLC10A5, HNF1A, SLC39A5, MUC13,
A1CF, MPST, USH1C, VIL1, SEMA4G, FUT4, SCLY, BAIAP2L2, BCL2L15, MLXIPL, AMN, ZBTB7A, CHST13, NR1I2, SPACA4, DNMBP, CYSTM1, MYRF, ONECUT2, B3GNT3, TOR4A, CHDH, KCNE3, MTMR11, DIP2C-AS1
